PD230690
Homo sapiens, Probes & Drugs

Targets (11):
- GAA (alpha glucosidase): biochemical pActivity 4.7
- TGR: biochemical pActivity 5.5
- FFP: biochemical pActivity 5.2
- MEN1 (menin 1): biochemical pActivity 4.4
- MAPT (microtubule associated protein tau): biochemical pActivity 4.53
- FBXO3 (F-box protein 3): biochemical pActivity 4.75
- KMT2A (lysine methyltransferase 2A): biochemical pActivity 4.4
- KDM4E (lysine demethylase 4E): biochemical pActivity 5.35
- PTPN11 (protein tyrosine phosphatase non-receptor type 11): biochemical pActivity 5.6
- FTL (ferritin light chain): biochemical pActivity 4.45
- PHKA2 (phosphorylase kinase regulatory subunit alpha 2): biochemical pActivity 4.4
